microRNA set: regulation of epithelial cell migration
Species: Mus musculus
Database: miEAA, miRPathDB GO Biological process mature

microRNAs (2):
- mmu-miR-142a-5p
- mmu-miR-186-5p
